Organism: Xenopus laevis
Source: Alliance of Genome Resources disease annotations
Evidence codes: IEA electronic annotation

Associated genes (2):
- myo6.L (myosin VI L homeolog): implicated via orthology, IEA based on MYO6 (Hsa)
- myo6.S (myosin VI S homeolog): implicated via orthology, IEA based on MYO6 (Hsa)

Disease: autosomal recessive nonsyndromic deafness 37
An autosomal recessive nonsyndromic deafness that is characterized by prelingual onset and has material basis in mutation in the MYO6 gene on chromosome 6q14.
Identifier: DOID:0110495
Synonyms: autosomal recessive deafness 37; AUTOSOMAL RECESSIVE NONSYNDROMIC HEARING LOSS 37; DFNB37
Parent terms: is a autosomal recessive nonsyndromic deafness
